RANP6
Homo sapiens, miEAA, NPInter mature

microRNAs (6):
- hsa-miR-204-3p
- hsa-miR-7-2-3p
- hsa-miR-211-3p
- hsa-miR-876-5p
- hsa-miR-670-5p
- hsa-miR-3167
